Organism: Homo sapiens
Source: Harmonizome dataset Biocarta Pathways
Set type: pathway
Association: protein-pathway associations from curated pathways
Measurement: association by literature curation

Genes (7):
- BAAT (bile acid-CoA:amino acid N-acyltransferase)
- CNR1 (cannabinoid receptor 1)
- CNR2 (cannabinoid receptor 2)
- FAAH (fatty acid amide hydrolase)
- PLD1 (phospholipase D1)
- PLD2 (phospholipase D2)
- PLD3 (phospholipase D family member 3)

Gene list: metabolism of anandamide an endogenous cannabinoid
